# Saf6 (SAGA factor-like TAF6)

Organism: Drosophila melanogaster
Source: ChIP-Atlas target genes
Method: ChIP-seq peaks within 5 kb of the transcription start site, averaged over public experiments; at most 1,000 genes are listed

Genes ranked by mean peak score (1000):
ORY, form3, Cpr65Ec, CG17698, CG12581, bru1, Gpa2, CG4293, Appl, CG31759, CG32266, CG32264, vig, galla-2, OXA1L, Cpr67Fa1, CG6409, CG7747, CG1354, CARPB, Atg9, lectin-24Db, Tbcc, CG14561, CG8611,
ENGase, CG3358, c12.2, c12.1, Srp54k, Gen, plx, milt, ben, Ste12DOR, erm, Der-1, Ilk, CG43219, Trmt112, CG10508, mago, Tmtc3, JYalpha, Ccs, CG8728, CG34430, CG30380, CG30379, SerT,
PIG-Z, CG45069, timeout, CG43063, CG34308, beta4GalT7, Hr96, EMC6, CG44666, CG43711, CG43710, CG43709, Cdk2, CG42322, CG31205, CG17267, orb, Cdc16, CG6763, Targ2, Targ1, Gnf1, Cdep, zf30C, und,
Taf11, Spt20, Rfx, eIF3b, Patronin, Cc2d2a, Rab23, CG43367, CG18178, CG14174, mre11, Ppt2, CG33695, Nplp4, CG4238, CG33543, CG15353, tos, Mst36Fb, Mst36Fa, CG43339, CG31751, eIF3j, dah, CG12134,
CG33230, CG13926, CG12105, ABCB7, Zasp66, GluProRS, Cdc6, CG31140, AP-1sigma, CG17270, Ugt316A1, Sfxn2, CG14341, kto, scrib, CG34219, Strn-Mlck, Tfb5, SelT, Rtnl1, CG31917, kl-5, Top1, Eogt, park,
CG42337, Targ3, scpr-B, scpr-A, CG42365, CG42364, Vha68-3, Vha68-2, abs, DhpD, CG14641, CG13323, CG12133, px, Top2, CG11362, CG10026, mRpL11, Tpst, HtrA2, CG8461, CG46311, CG32633, CG3609, CG3597,
CG15390, Atxn7, trc, CG32221, Fbxo42, CG4306, CG32196, CG3045, CG11275, CG11170, IntS14, CG5080, Snp, CG13501, Grl58a, IntS6, Rtel1, CG15772, Irk3, Sos, CG16888, CG16865, Adat1, RpS20, CG17272,
CG17271, Bx, TotX, Spn85F, Gr85a, CG5359, zyd, Fim, CG5445, CG31522, mRpS35, Pgant6, stum, CG3770, CG15861, Odj, Mip, Gdap1, Fitm, CG7692, CG17801, Dhrs4, AlaRS-m, nemy, mRpL9,
ea, Cyfip, Fkbp39, CG6236, PICK1, IFT43, CG6153, CG5781, CCT4, Naa60, ssp3, CG46304, CG10428, superdeath, Alg13, PIG-M, NC2alpha, CG42381, CG42380, CG42379, CG15676, m-cup, Det, CG5292, Smug,
N, msl-1, CG10336, Spn, CG32295, Nup44A, ACC, TTLL15, CG14693, CG6785, mRpS11, Tmhs, Ns1, CG8237, aralar1, Jwa, CG10343, Scgalpha, Ostgamma, Mettl14, CG7840, CG7810, CG7806, Pex11, CG8320,
CG8314, Tina-1, CG3760, CG30427, CG2811, shg, mRpL54, cpa, Cht8, CG15653, CG31441, CG31388, CG17721, Arfip, Lmpt, RpL7-like, JhI-21, CG34164, gem, CG46319, Grip71, Faf2, Not1, Nt5c, HisRS,
Ggt-1, CG6470, wol, mRpL24, jet, betaggt-I, Jon25Biii, Jon25Bii, CG1142, rswl, Prp19, Lamtor2, CG30120, nbs, defl, CG9044, Tmem18, Dyb, DUBAI, Tpi, CG31029, CG17806, CG17803, Nnk, blp,
Sap47, CG5478, Tbp, CG9547, BaraC, CG10307, z, tko, boi, Hsp70Ba, CG5608, msk, CG9667, CG7878, Arp3, Arl8, CG8159, CG42402, Orct, boca, Vps13, Rpe, Nepl8, Tim10, Ppcdc,
CG42497, CG42496, jar, cib, brn, Xpac, Cmtr1, CG15375, galectin, CG11374, Lsp1beta, Spt, CG8248, CG8243, Nab2, BRWD3, Dlg5, CG4970, CG14930, CG14929, Dic3, CG6073, CG34130, CG34129, CG31086,
narya, mRpS14, Naa15-16, CG32533, trem, idc, CG4854, CG4424, trio, aln, ranshi, M1BP, CG8202, apt, Rbsn-5, Pi3K59F, PAPLA1, CG30184, Dnaaf3, Orct2, nsr, Ugt317A1, RpS24, CG3746, CG34446,
CG34445, CG30195, CG2852, primo-2, primo-1, kmr, ND-75, Argp, CG1632, Adgf-C, eIF3k, cnn, Golgin97, CG30062, PolrMT, CG14340, CG14339, CG43980, CG32445, CG32444, Atox1, brun, axo, RhoGEF64C, CG7514,
CG2614, CG18418, CG15876, shd, CG9628, synr, brm, PolD1, CG17028, CG17027, Arl1, Tom70, CG6766, CG2224, CDase, unc-5, Tpr2, mRpL13, CG10602, zuc, escl, dgt2, Piezo, Nadk2, CG6686,
CG34163, Boot, Ada1-2, Acbp1, Rh4, CG9951, CG13029, Scamp, CG11655, Ahcy, CG33502, CG32857, CG32820, CG32819, CG32500, RIOK1, CG7339, CG6071, Ir67a, CG42673, Nedd8, Tlk, Regnase-1, Rala, CG17450,
sle, Pih1D1, MRP, CG12818, Bruce, Pex19, Mt2, Ced-12, CG6712, mRpL35, Mitofilin, Idh3b, mIF2, Ppn, Sin3A, Amph, CG11050, spn-A, Rpp14b, Rpp14a, Jasper, CG7950, CG15528, Nup54, CG7289,
CG15362, CG15356, Tcs5, CHMP2B, CG4611, Yod1, CG15213, CG15212, CG10674, mTTF, l(2)34Fc, egg, TyrRS-m, Send2, PAN2, Lcp9, CG43052, CG3594, CG3589, AIMP1, Fer2LCH, Fer1HCH, Got2, fal, Gbs-76A,
ppk5, VhaM9.7-b, Rpn10, COX8, tun, CG8249, Rip11, Nup35, Hip14, Hou, Hayan, CG32547, Pfdn2, Mocs1, Noc1, CG6310, caly, CG45084, Lipt1, CG44242, CG42837, CG42814, CG42813, BicC, Sox21a,
NitFhit, Agxt, CG42340, CG3918, CG3342, Rpt3R, Mpi, Alg12, Tti1, Phf5a, CG31638, RagA-B, CG11970, CAHbeta, rno, mri, Myo31DF, Eip75B, CG7384, CG6094, sgll, Dera, CG8834, CG8520, CG42782,
CG34384, CG31473, CG2993, CG13154, CG5455, CG14238, CG14237, CG8679, CG10543, dgt3, Prosalpha3, CG3216, CG10341, CG33290, CG6465, sima, MME1, Gart, CG31908, sinah, eRF1, Rbbp5, stai, CG9175, Surf4,
Nagk, CG42727, CG42726, CG31301, Tl, CG6154, Ald1, Eps-15, opm, hiw, dob, ND-B18, puml, TTLL12, CG6180, CG15484, spag, DnaJ-60, CG42568, CG3328, Lst8, spict, CG5776, CG17036, PyK,
JMJD6, Muted, CG7071, CG5382, Polr3F, CG7352, Pkn, pit, Gga, Fadd, CG6015, CG45099, CG13409, Hmgs, CG18467, ro, T48, CG5500, Vha44, bgm, Elp1, Csk, CG42692, fs(1)N, DAAM,
CG10376, Cks85A, CG8136, CG11760, eIF4G2, Dbp45A, CG34355, CG33111, CG13742, robl37BC, RpL30, Hsp60D, Hacd2, Fen1, SuUR, CG6321, CG45101, CG32075, CG32069, CG3009, Blos2, ctp, Pp2C1, Dek, CG13937,
Aprt, CG43886, CG42445, mRpS34, Tcs3, Golgin104, CG33257, HUWE1, CG9281, CG15601, Vps2, Sld5, Exo84, Ak1, CG33523, CG14543, Trs33, Tmtc4, path, btsz, CG5674, mus304, Polr3D, Cad87A, CG31211,
CG3860, RpS9, CG3408, CG33703, CG33702, ND-42, Cchl, CG6028, ZnT86D, Tctp, SdhC, Jhbp13, CG16820, CG6420, CG14246, CG14245, CG14244, mRpS26, epsilonCOP, KFase, CG13698, prage, fu, Ing3, CG6659,
Adar, Tpc2, RpL41, NaCP60E, CG13023, CG11905, CG32407, CG6696, rig, maf-S, Spase12, ImpE3, Diedel, DMAP1, Tcs1, Polr3K, CG2747, CG2321, CG2310, CG2006, CG11110, CG10903, fz2, PGRP-LF, Gk1,
CG32040, CG13876, raw, Lrt, DppIII, COX7AL, COX7A, PNKP, Arl2, ftz-f1, kirre, crm, Syx4, spirit, CG12111, Nsf2, CG17746, CG12078, LRR, ball, Lerp, IntS12, His2Av, Parg, Mnt,
Trx2, GlcAT-S, NTPase, Kif3C, CG32017, Ilp7, hig, Tsen15, ZAP3, RhoU, Naxe, CG2972, SelR, RNASEK, frtz, pelo, hoip, Pka-C1, CG31710, Pgant1, ssh, mah, Nmnat, RpS25, CG4820,
tweek, eRF3, SC35, osi, CG42556, Su(var)3-7, Ravus, CG11686, Ace, CG8389, CG8388, ouib, nom, bbg, Mpcp2, CG43246, CG10383, CG10338, RabGGTb, Sbat, Prx6a, CG15629, Sfp70A4, RpL14, Nelf-E,
CG6282, CG5989, CG5704, CG15879, CG9902, CG7888, UQCR-C1, CycC, rempA, mgl, kay, cnc, Tspo, CG6912, CG5435, CG42788, CG2794, CG12065, uncNacbeta, sinu, bc10, Sras, ScsbetaG, lilli, larp,
CG43107, mRpS33, TMEM216, CG8112, CG31279, Fntb, CG14881, key, CG18788, CAH3, CG31793, unc-45, lms, Obp57e, Obp57d, Cpr57A, CG30148, CG13430, CG11035, BORCS7, FipoQ, CG8814, Ifrd1, msl-2, Pif1,
ND-PDSW, CG31776, yl, Snx27, CG13403, CG11585, CG15820, yata, Wdr24, IntS11, Coq9, CG30496, ATPsyngamma, for, beta-Man, Ziz, Obp28a, Claspin, PhKgamma, Lac, Galphao, CG12895, RpL17, CG3168, Idh,
Culd, nopo, Set2, Rrp40, Pgant4, Eno, CG5726, CG5721, CG1998, CG14500, CG14499, nac, mRpL1, Sgt1, Rubicon, ths, qjt, UQCR-Q, Ir48c, CG34250, CG13733, dco, Sox100B, Itgbn, CG42238,
CG33654, bor, asun, MCU, RhoGEF3, CG42324, Tsp86D, Fdh, Cib2, Dph2, CG4596, CG14860, inc, SecCl, ush, sea, CG14795, CG10898, CG43103, tral, sti, TfIIEalpha, Sugb, Gnpnat, CIA30,
CG7601, CG32085, kraken, drongo, Pxn, MEP-1, Glyp, CG4291, CG4259, CG42245, CG13949, Abd-B, Surf6, RpL37-1, RhoGAP92B, CG6023, ClpX, Swim, sicily, nAChRalpha3, l(2)34Fd, SelG, Rab14, Pgant35A, CG1840,
CG10353, Wnt4, pes, Sirup, CG7227, CG5783, CG3625, CG15155, Git, Elp2, CG12934, gb, CG6066, CG5880, CG5815, oxt, mRpL28, l(2)05714, Scox, Polr1C, CG14043, MFS15, bs, ec, FASN1,
tex, oaf, Slh, RabGGTa, Fer2, CG6254, CG31937, CG17652, CG17646, pch2, mRpS18A, Lrr47, Fatp1, Cenp-C, CG31460, Men-b, CG6051, CG32267, CG14971, Gr63a, Lamtor4, hts, CycJ, CalpA, Gadd45
